Transcription factor: KLF16 (KLF transcription factor 16)
Species: Homo sapiens
Database: ChEA3 tissue library, upper GI
Content: genes co-expressed with the factor in samples of this tissue

Co-expressed genes (300):
F8A3, ANXA7, NOL6, POLR2A, EIF3B, WNT7A, PXN, EIF4A1, EIF4G2, FURIN, SH2D5, HPS6, ZNF8-ERVK3-1, NIPAL4, FERMT1, ARTN, IRAK1, VAPB, ILRUN, RP5-1022E24.6, TPM4, MYBBP1A, MMP14, BNC1, COL17A1,
ATP2A2, PDLIM1, ZNF488, ELFN2, TRIM62, DNAJC5, MAPRE1, TARS1, PRAG1, SLC7A1, FASTKD5, YWHAG, CAPN1, SACK1H, SUCLA2P1, GJA3, YBX1, TTC12, AGRN, IRX4, USP18, LPCAT1, ULBP3, RAVER1, RPS6KA4,
FBRS, EIF4G1, NPM1P18, NSMF, EIF5A, RELA, NDOR1, FASTKD4, ZNF768, PLXNA1, RPL4, TSSK6, VAX2, RP11-603B24.2, CNOT7P2, AL021546.6, FASN, KLRG2, SCRT2, HSPA8, CDC25B, AEN, WNT7B, SENP3, RP11-989E6.13,
MTCYBP4, FIBCD1, HOXC11, KLK6, ITGB4, LTBR, RP11-1166P10.1, CCT5, POTEF, ALDOA, CHMP4B, RP11-262H14.5, RANGAP1, CDH3, SCD, ATP1A1, PKM, FAM53A, PLS3, HNRNPA3P12, TRAF3, FOXE1, XRCC6P2, IQCJ-SCHIP1, ACTBP1,
ITGA6, RP11-244F12.1, MIB2, RPL7A, SSU72L2, MTSS2, TPD52L2, RP11-500M8.7, HMX1, HOXD11, SLC7A8, ERF, RANBP1, CCT6A, SSTR5, TUBB4B, ANXA2P1, KRT8P13, NSUN2, ANKRD52, KRT8P14, TNS4, NEK2P4, PLEC, EWSR1,
LAMA5, TEX19, RP11-61N20.3, YWHAZP2, MYH9, HOXD13, RPL12P30, SLC9A3P2, ARPC1B, UBQLN4P1, SSU72L5, KRT9, LRP10, TBL1Y, FNDC4, POM121, CELSR2, NKX2-8, MYOF, RP11-343C2.11, TMEM250, KCNJ5-AS1, TSSK5P, ARHGDIA, DLST,
GRINA, AP2B1, RP11-146E13.5, YBX1P2, VAV2, ARF3, CTC-435M10.3, CYP26C1, TIGD3, ACTBP2, EGFR, RPS2, SNRPFP1, LDHA, HELZ2, CCT5P2, LMNB1, HSPD1, GEMIN8P4, SLC7A5, XRCC6P5, ELF4, SCRN1, SRP9P1, GAPDHP38,
KRT8P18, PDIA3, AC005336.4, RXRA, EIF4H, MFN2, HMGA1P1, EEF1A1P16, MICALL1, POTEKP, OXCT2, SLC1A5, ADIPOR1, VOPP1, KRT8P48, NPEPL1, FSCN1, PSKH1, NGEF, TTC7A, RP11-630I5.1, FOXM1, ADAM15, UGT1A3, PRPS1P2,
LRRC8D, RAPGEF1, SLC25A5P5, ALG1L6P, TCN2, SLC38A1, YWHAZP4, AC006486.9, CEP170B, TLX1, VDR, ACTB, NUP188, ALX4, G3BP1, IFFO2, FEZF1, ACTG1P15, AHCY, PADI3, NACC1, FAAH2, PARP14, PSME2P2, CNOT1,
WNT3A, EIF4A1P7, NECAB2, RP11-571F15.2, DAZAP1, PLCB3, CAV1, EFHD2, RP4-641G12.4, TXNL4B, RP4-775C13.1, ADGRG1, GAPDHP69, UBQLN1, UCN2, RANP6, FLII, RAB35, TUBB2BP1, DIAPH1, RHOD, KRT8P7, UNC13D, NHSL3, HSPD1P5,
RP11-665C16.9, KLK14, EIF4A1P10, MANBA, MAT2A, GAPDHP58, CCDC71, CS, RP11-447H19.1, TVP23C-CDRT4, SCDP1, SRC, TAGLN2, DNASE1L1, G6PD, ACTG1P11, ACTG1P2, AC002985.3, MYBL2, DPP7, PAX7, PKMP5, LHX3, GARS1, TKT,
KBTBD4, ATP5MF-PTCD1, LGALS3BP, MATN3, EDEM1, RP5-961K14.1, MARS1, TEKTIP1, OAS3, UBE3C, SERPINB5, CHCHD2P2, HNRNPA1P8, SACK1D, ENO1P4, RAI1, ANP32BP3, SMG7, RP11-815J4.7, CPNE7, C1QL4, CYB561D1, P2RY2, HOXC13, LMNA
